# negative regulation of cell migration

Organism: Mus musculus
Source: miEAA, miRPathDB GO Biological process mature

microRNAs (2):
- mmu-miR-875-5p
- mmu-miR-3074-1-3p
